Kinase: MAPK12 (mitogen-activated protein kinase 12)
Species: Homo sapiens
Database: PTMsigDB
Category: kinase substrate sites from in vitro kinase-to-phosphosite screens

Substrates and sites (285):
- AARS2: T673
- ABCF1: S22
- ABL1: T844; T852
- ABRAXAS2: S280
- ACACA: S104
- ACIN1: T254
- ACLY: S481
- ADD3: S641; S645
- AFAP1: S264; S265
- AHNAK (AHNAK nucleoprotein): S41; S216
- AKAP12: S378; S178; S181
- AMPD2: S70
- ANKRD17: S1790; S1794
- ANLN: S323; T320
- ANXA1: S170; S34; S37
- ARAF: S186; T181
- ARHGDIA: T160
- ARHGEF5: S445; S450
- ARID1A: S363
- ARID1B: S502; T505
- ASAP1: T1054
- ATF2: T69; T71
- ATF6: S94
- ATF7: T51; T53
- ATXN2L: S594; S111; S559; S423
- BAG3: S377
- BAG6: S1147
- BASP1: T36
- BCAR1: S64
- BCL2L13: S426
- BIN1: S267; S272
- BLVRB: S82
- BOLA1: S81
- C12orf57: S3
- CALD1: S463; T469
- CALU: T65
- CAPZB: S207
- CBL: S900
- CBR1: S56
- CC2D1A: S208; T204
- CCDC124: S207
- CCDC9: T381
- CEP170: S866; T1533
- CLNS1A (chloride nucleotide-sensitive channel 1A): T223
- CLTA: S124
- CNOT12: S712; S228; S1385; S1297; S601
- COLGALT1: S616
- COPB2: T799
- CTSB: S216
- CTTN: S417; S418
- DBN1: S345; T346
- DBNL: S232
- DCTPP1: S85
- DDX20: T705
- DEK: T13
- DHX38: T269
- DLG5: S806; S816
- DMD (dystrophin): S435
- DNAJC12: S160
- DNPH1: S169
- DUS3L: S276; T273
- DUT: S99; T95
- DYNC1I2: T107
- DYNC1LI1: S207; S516; T513
- EEF1D: S162
- EEF2: S502
- EIF2A: S481; T487; T493
- EIF2B4: T85
- EIF3D (eukaryotic translation initiation factor 3 subunit D): S259
- EIF4EBP1 (eukaryotic translation initiation factor 4E binding protein 1): S65
- EML4: S146
- EPB41L1 (erythrocyte membrane protein band 4.1 like 1): S498; S501
- EPRS1: S883; S885; S886; S688; T898
- ERBIN (erbb2 interacting protein): S660
- ERCC5 (ERCC excision repair 5, endonuclease): S384
- FAM120A: T945
- FAM168B: S6
- FIP1L1: T420
- FKBP5: S13
- FLNA: S2311; S2319
- FLNB: S2094; S1336
- FOXK1: S445; S416; T436
- FSCN1: S127
- FUBP1: S630
- FZD6: S588
- GAGE12F: T40
- GAPDH: S148; T153
- GATAD2A: S100; S114
- GATAD2B: S122; S135; T120
- GFER: S59
- GFPT1: S243
- GIGYF2: S236; T188
- GORASP2: S368; S383
- GTPBP1: S25
- GYS1: S663; T657
- H1-4: T18
- HIBADH: S88
- HNRNPD: S190; T193
- HNRNPDL: S122
- HNRNPK: S260
- HSF1: T367
- HSP90B1: S552
- HSPA4: S780; T538
- HUWE1: T2889
- IGF2BP2: S99
- INPPL1: T958
- IRF2BP2: S175
- IRS2: S1203
- JPT2 (Jupiter microtubule associated homolog 2): S30; S97; T76; T100
- KIF1B: T601
- KLC2: S368
- KLC4: S382
- KLHDC4: S393
- KNOP1: S42
- KPNA2: S62
- KPNB1: S12
- KTI12 (KTI12 chromatin associated homolog): S184
- L1CAM: S1239
- LASP1: T104
- LIG1: S21; S46
- LIMA1: S188
- LIMCH1: S1055; S1066; T1057
- LIMD1: S421; S424
- LMO7: S345; S539
- LRRFIP1: S677
- MACF1: S2956
- MAP1S: S733
- MAP3K1 (mitogen-activated protein kinase kinase kinase 1): S507; S511
- MAPK12: T173
- MAPK1IP1L: S15
- MARCKS: S81; S26
- MCM3: T722
- MCMBP: S154; T160
- MDC1: S793
- MDH1: S243
- MEPCE: S69; S254
- MKI67: S2105; S308; T2113; T1261
- MLF2: S238
- MON1B: S61
- MPZL1: S86
- MSN: T465; T469
- MTDH: S146; T143
- MTHFD1 (methylenetetrahydrofolate dehydrogenase, cyclohydrolase and formyltetrahydrofolate synthetase 1): T148
- MTUS1: S1210; S1214
- MYBBP1A: S11
- NACA: T159
- NAP1L1: T62
- NAP1L4: S12; S54; T51
- NASP: T326
- NAV1: S1000; T1237; T1006
- NCAPH: S81
- NCOR2: S2040; S2048
- NDRG3: S252; S272
- NEK9 (NIMA related kinase 9): S29; S868; S869
- NFIC: S290
- NHERF1: S280; S186
- NIBAN2: S628; S633
- NIFK: T234; T238
- NOP14: S96
- NOP2: S782; S728; T780; T723; T772
- NSFL1C: S272
- NSUN2: S716
- NUMA1: T2000
- NUMB: S332
- NUP50: S221
- OGFR: S378
- OTUD4: S940
- OXCT1: S509
- OXSR1: S359
- PABIR1: S143; S147
- PABIR2: S115; S119; T112
- PAFAH1B3: T12
- PCBP1: S190
- PCNP: T139
- PDIA6: S245
- PFKM: S636
- PFKP: S783
- PHF3: S1614
- PLIN3: S91
- PNPO: S223
- PPA1: S248; S250; T245; T246
- PPA2: S316
- PPFIBP1: S846
- PPIA: S51
- PPP1R13L: S110; S113
- PPP1R35: S45; S47; S52
- PRKCSH: S343; S349; S439
- PRRC2B: S556; S563
- PRRC2C: S2143; S779
- PSMA4: S13
- PSMC3: S376
- PSMC5: T101
- PSMD12: S315
- PSMF1: S152; S153
- PTPN11: S558; T566
- PUM2: S26
- PWP1: S57
- PXN: S85; S106
- PYCR1 (pyrroline-5-carboxylate reductase 1): S294; S301
- PYM1: S6
- Q5VTE0: S224
- Q9H3K6: T76
- RAD23B: T155
- RAMAC: S36
- RANBP10: S309; S313
- RANBP2 (RAN binding protein 2): T1761; T1144
- RBBP4: T144
- RBX1: T9
- RIF1: S2172; S2176; S2161
- RIOK3: S8
- RPL12: S165
- RPLP2: S17
- RPRD2: S928
- RPS20 (ribosomal protein S20): T6; T9
- RPS27: S11
- RPS6KA3: S715
- RPSA (ribosomal protein SA): S75
- RRM1: S559
- RTN4 (reticulon 4): S7; S15
- SCRIB (scribble planar cell polarity protein): S504
- SEC16A: S391
- SEC31A: S188
- SET: S141
- SF3B1: T223; T227
- SFN: S216
- SFPQ: T687
- SFSWAP: S893
- SGTA: T81
- SHMT2: S396; T399
- SHTN1: S532; S534; S494; T537
- SIN3A: S10
- SMC4: S22
- SNAP23: S110
- SNRPC: S17; S19
- SNTB1: S87
- SPAG7: S158
- SPTBN1: T2195
- SQSTM1: S272; T269
- SRRM2: S1404; S2694; S1320; S1329; S1658; S857; S876; S1550; T1413; T384; T866
- SRSF9: S211; S216
- STMN1: S25
- SVIL: S494
- TACC2: S590; S395; S399; T392
- TAF2: S1188
- TANC2: S1824; S1827
- TBC1D15: T672
- TBC1D5: S539
- TCF12: S79
- TCOF1: S777
- TERF2IP: S203
- TJP1: S1537
- TLE3: T259
- TMPO: S159
- TOM1L1: S321; S323
- TP53BP1: S552
- TRAFD1: S326; S480
- TRAP1: S515
- TRIM28: S752; S757
- TRIP10: T302
- TRIP13: S18
- TSC22D3: S42
- TSSC4 (tumor suppressing subtransferable candidate 4): S79; S82
- TXLNG: S97
- UBAP2L: S409; S470; T837
- UBE2E3: S12
- UBR4: S178; S181
- UGDH: T88
- UNG: T51
- USP19: S215
- USP47: S822
- VARS1: S301
- VASP: T335
- VCP: S13
- VGLL4: T120; T122
- WAPL: S221; S226
- WDR44: S96; T94
- WNK1: S1014
- YAP1: S251; S313; T119
- YTHDF2: S39
- ZBTB7A: S549
- ZC3H18: S613
- ZC3HC1: S62; S359; S370
- ZFAND5 (zinc finger AN1-type containing 5): S128
- ZNF609: S804
- ZNRD2 (zinc ribbon domain containing 2): S12
